# SPI1 (Spi-1 proto-oncogene) (part 9 of 15)

Organism: Homo sapiens
Source: GTRD 20.06
Method: at least one ChIP-seq meta-cluster of the factor in the promoter, -1000 to +100 bp from the transcription start site

Bound genes, continued:
ENSG00000282996, ENSG00000283016, ENSG00000283023, ENSG00000283040, ENSG00000283043, ENSG00000283052, ENSG00000283057, ENSG00000283064, ENSG00000283084, ENSG00000283108, ENSG00000283117, ENSG00000283138, ENSG00000283142, ENSG00000283143, ENSG00000283147, ENSG00000283149, ENSG00000283151, ENSG00000283155, ENSG00000283156, ENSG00000283162, ENSG00000283171, ENSG00000283176, ENSG00000283179, ENSG00000283182, ENSG00000283186,
ENSG00000283187, ENSG00000283189, ENSG00000283196, ENSG00000283201, ENSG00000283202, ENSG00000283208, ENSG00000283219, ENSG00000283220, ENSG00000283224, ENSG00000283228, ENSG00000283233, ENSG00000283234, ENSG00000283241, ENSG00000283245, ENSG00000283251, ENSG00000283253, ENSG00000283263, ENSG00000283265, ENSG00000283266, ENSG00000283270, ENSG00000283273, ENSG00000283277, ENSG00000283285, ENSG00000283299, ENSG00000283304,
ENSG00000283312, ENSG00000283321, ENSG00000283332, ENSG00000283339, ENSG00000283352, ENSG00000283355, ENSG00000283366, ENSG00000283367, ENSG00000283368, ENSG00000283376, ENSG00000283393, ENSG00000283402, ENSG00000283408, ENSG00000283411, ENSG00000283422, ENSG00000283430, ENSG00000283436, ENSG00000283440, ENSG00000283445, ENSG00000283451, ENSG00000283460, ENSG00000283467, ENSG00000283472, ENSG00000283483, ENSG00000283485,
ENSG00000283494, ENSG00000283495, ENSG00000283511, ENSG00000283512, ENSG00000283515, ENSG00000283518, ENSG00000283529, ENSG00000283533, ENSG00000283535, ENSG00000283549, ENSG00000283553, ENSG00000283557, ENSG00000283563, ENSG00000283577, ENSG00000283580, ENSG00000283582, ENSG00000283586, ENSG00000283587, ENSG00000283590, ENSG00000283602, ENSG00000283617, ENSG00000283618, ENSG00000283619, ENSG00000283620, ENSG00000283623,
ENSG00000283625, ENSG00000283627, ENSG00000283635, ENSG00000283652, ENSG00000283657, ENSG00000283669, ENSG00000283679, ENSG00000283693, ENTHD1, ENTPD1, ENTPD1-AS1, ENTPD2, ENTPD3, ENTPD3-AS1, ENTPD4, ENTPD5, ENTPD6, ENTPD7, ENTPD8, ENTR1, ENTREP1, ENTREP2, ENTREP3, ENY2, EOGT,
EOLA1, EOLA1-DT, EOLA2, EOLA2-DT, EOMES, EP300, EP300-AS1, EP400, EP400P1, EPAS1, EPB41, EPB41L1, EPB41L2, EPB41L3, EPB41L4A, EPB41L4A-AS3, EPB41L4A-DT, EPB41L4B, EPB41L5, EPB42, EPC1, EPC1-AS1, EPC2, EPCAM, EPCIP,
EPCIP-AS1, EPDR1, EPG5, EPHA1, EPHA1-AS1, EPHA10, EPHA2, EPHA3, EPHA4, EPHA5, EPHA5-AS1, EPHA6, EPHA7, EPHB1, EPHB2, EPHB3, EPHB4, EPHB6, EPHX1, EPHX2, EPHX3, EPHX4, EPIC1, EPM2A, EPM2A-DT,
EPM2AIP1, EPN1, EPN2, EPN2-AS1, EPN3, EPO, EPOR, EPPIN, EPPIN-WFDC6, EPPK1, EPRS1, EPS15, EPS15-AS1, EPS15L1, EPS8, EPS8L1, EPS8L2, EPS8L3, EPSTI1, EPX, ERAL1, ERAP1, ERAP2, ERAS, ERBB2,
ERBB3, ERBB4, ERBIN, ERC1, ERC2, ERCC1, ERCC2, ERCC3, ERCC4, ERCC5, ERCC6, ERCC6L, ERCC6L2, ERCC6L2-AS1, ERCC8, EREG, ERF, ERFE, ERFL, ERG, ERG28, ERGIC1, ERGIC2, ERGIC3, ERH,
ERI1, ERI2, ERI3, ERI3-IT1, ERICH1, ERICH2, ERICH3, ERICH3-AS1, ERICH5, ERICH6, ERICH6-AS1, ERICH6B, ERLEC1, ERLIN1, ERLIN2, ERLN, ERMAP, ERMARD, ERMN, ERMP1, ERN1, ERN2, ERO1A, ERO1B, ERP27,
ERP29, ERP44, ERRFI1, ERV3-1, ERVE-5, ERVFRD-1, ERVH48-1, ERVK3-1, ESAM, ESAM-AS1, ESCO1, ESCO2, ESD, ESF1, ESM1, ESPL1, ESPN, ESPNL, ESR1, ESR2, ESRP1, ESRP2, ESRRA, ESRRB, ESRRG,
ESS2, ESX1, ESYT1, ESYT2, ESYT3, ETAA1, ETDC, ETF1, ETFA, ETFB, ETFBKMT, ETFDH, ETFRF1, ETHE1, ETNK1, ETNK1-DT, ETNK2, ETNPPL, ETS1, ETS1-AS1, ETS2, ETV1, ETV2, ETV3, ETV3L,
ETV4, ETV5, ETV5-AS1, ETV6, ETV7, EVA1A, EVA1A-AS, EVA1B, EVA1C, EVC, EVC2, EVI2A, EVI2B, EVI5, EVI5L, EVL, EVPL, EVPLL, EVX1, EVX1-AS, EVX2, EWSAT1, EWSR1, EXD1, EXD2,
EXD3, EXO1, EXO5, EXOC1, EXOC1L, EXOC2, EXOC3, EXOC3L1, EXOC3L2, EXOC3L4, EXOC4, EXOC5, EXOC6, EXOC6B, EXOC7, EXOC8, EXOG, EXOSC1, EXOSC10, EXOSC2, EXOSC3, EXOSC4, EXOSC5, EXOSC6, EXOSC7,
EXOSC8, EXOSC8P1, EXOSC9, EXPH5, EXT1, EXT2, EXTL1, EXTL2, EXTL3, EXTL3-AS1, EYA1, EYA2, EYA3, EYS, EZH1, EZH2, EZR, EZR-AS1, F10, F11, F11-AS1, F11R, F12, F13A1, F2,
F2R, F2RL1, F2RL2, F2RL3, F3, F5, F7, F8, F9, FA2H, FAABTP, FAAH, FAAH2, FAAP100, FAAP20, FAAP24, FABP1, FABP12, FABP12P1, FABP3, FABP4, FABP5, FABP5P3, FABP5P5, FABP6,
FABP7, FABP9, FADD, FADS1, FADS2, FADS3, FADS6, FAF1, FAF1-AS1, FAF2, FAH, FAHD1, FAHD2A, FAHD2B, FAIM, FAIM2, FALEC, FAM107A, FAM107B, FAM110A, FAM110B, FAM110C, FAM111A, FAM111A-DT, FAM111B,
FAM114A1, FAM114A2, FAM117A, FAM117B, FAM120A, FAM120AOS, FAM120B, FAM120C, FAM124A, FAM124B, FAM131A, FAM131B, FAM131B-AS2, FAM131C, FAM133B, FAM133EP, FAM133FP, FAM133GP, FAM135A, FAM135A-AS1, FAM135B, FAM13A, FAM13B, FAM13C, FAM149A,
FAM149B1, FAM149DP, FAM151B, FAM151B-DT, FAM153A, FAM153CP, FAM156A, FAM157A, FAM157D, FAM161A, FAM161B, FAM162A, FAM162B, FAM163B, FAM167A, FAM167A-AS1, FAM167B, FAM168A, FAM168B, FAM169A, FAM169BP, FAM170B, FAM170B-AS1, FAM171A1, FAM171A2,
FAM171B, FAM174A, FAM174A-DT, FAM174B, FAM174C, FAM177B, FAM178B, FAM180A, FAM180B, FAM181A, FAM181A-AS1, FAM181B, FAM184A, FAM184B, FAM185A, FAM186A, FAM186B, FAM187A, FAM187B2P, FAM193A, FAM193B, FAM194C, FAM199X, FAM204A, FAM20A,
FAM20B, FAM20C, FAM215A, FAM216A, FAM216B, FAM217A, FAM217B, FAM218A, FAM219A, FAM219B, FAM21EP, FAM220A, FAM221A, FAM221B, FAM222A, FAM222A-AS1, FAM222B, FAM225A, FAM225B, FAM227A, FAM227B, FAM228A, FAM228B, FAM229A, FAM229B,
FAM230H, FAM230I, FAM234A, FAM234B, FAM237A, FAM237B, FAM238A, FAM239C, FAM240A, FAM240B, FAM240C, FAM241A, FAM241B, FAM24A, FAM24B, FAM25EP, FAM30A, FAM32A, FAM3A, FAM3B, FAM3C, FAM3D, FAM41C, FAM43A, FAM43B,
FAM47E, FAM47E-STBD1, FAM50A, FAM50B, FAM53A, FAM53B, FAM53B-AS1, FAM66B, FAM66C, FAM74A3, FAM76A, FAM76B, FAM78A, FAM78B, FAM81A, FAM81B, FAM86B1, FAM86B2, FAM86B3P, FAM86C1P, FAM86C2P, FAM86DP, FAM86EP, FAM86FP, FAM86GP,
FAM86HP, FAM86JP, FAM86KP, FAM86MP, FAM87A, FAM87B, FAM88B, FAM89A, FAM89B, FAM8A1, FAM90A1, FAM90A10P, FAM90A24, FAM91A1, FAM95C, FAM99B, FAM9B, FAN1, FANCA, FANCB, FANCD2, FANCD2OS, FANCE, FANCF, FANCG,
FANCI, FANCL, FANCM, FANK1, FANK1-AS1, FAP, FAR1, FAR2, FAR2-AS1, FARP1, FARP1-AS1, FARP2, FARS2, FARS2-AS1, FARS2-AS2, FARSA, FARSA-AS1, FARSB, FAS, FASLG, FASN, FASTK, FASTKD1, FASTKD2, FASTKD3,
FASTKD4, FASTKD5, FAT1, FAT2, FAT3, FAT4, FAU, FAUP4, FAXC, FAXDC2, FBF1, FBH1, FBL, FBLIM1, FBLL1, FBLN1, FBLN2, FBLN5, FBLN7, FBN1, FBN1-DT, FBN2, FBN3, FBP1, FBP2P1,
FBRS, FBRSL1, FBXL12, FBXL13, FBXL14, FBXL15, FBXL16, FBXL17, FBXL18, FBXL19, FBXL19-AS1, FBXL2, FBXL20, FBXL22, FBXL3, FBXL4, FBXL5, FBXL6, FBXL8, FBXL9P, FBXO10, FBXO11, FBXO15, FBXO16, FBXO17,
FBXO2, FBXO21, FBXO22, FBXO24, FBXO25, FBXO27, FBXO28, FBXO3, FBXO30, FBXO31, FBXO32, FBXO33, FBXO34, FBXO34-AS1, FBXO36, FBXO38, FBXO39, FBXO4, FBXO40, FBXO41, FBXO42, FBXO43, FBXO44, FBXO45, FBXO46,
FBXO47, FBXO48, FBXO5, FBXO6, FBXO7, FBXO8, FBXO9, FBXW10B, FBXW11, FBXW11P1, FBXW12, FBXW2, FBXW4, FBXW4P1, FBXW5, FBXW7, FBXW8, FBXW9, FCAMR, FCAR, FCER1A, FCER1G, FCER2, FCF1, FCF1P3,
FCF1P5, FCGR1A, FCGR1BP, FCGR1CP, FCGR2A, FCGR3A, FCGR3B, FCGRT, FCHO1, FCHO2, FCHSD1, FCHSD2, FCMR, FCN1, FCN2, FCN3, FCRL1, FCRL2, FCRL3, FCRL3-AS1, FCRL4, FCRL4P1, FCRL5, FCRL6, FCRLA,
FCRLB, FCSK, FDFT1, FDPS, FDPSP7, FDPSP9, FDX1, FDX2, FDXACB1, FDXR, FECH, FEM1A, FEM1AP3, FEM1B, FEM1C, FEN1, FENDRR, FER, FER1L4, FER1L5, FER1L6, FER1L6-AS1, FERMT1, FERMT2, FERMT3,
FERRY3, FES, FETUB, FEV, FEZ2, FEZF1, FEZF1-AS1, FFAR2, FFAR3, FFAR4, FGA, FGB, FGD2, FGD3, FGD4, FGD5, FGD5-AS1, FGD5P1, FGD6, FGF1, FGF10, FGF10-AS1, FGF11, FGF12, FGF12-AS2,
FGF12-AS3, FGF13, FGF14, FGF14-AS2, FGF14-IT1, FGF16, FGF17, FGF18, FGF19, FGF2, FGF20, FGF22, FGF23, FGF4, FGF5, FGF6, FGF7, FGF8, FGF9, FGFBP1, FGFBP2, FGFBP3, FGFBP3-AS1, FGFR1, FGFR1OP2,
FGFR2, FGFR3, FGFR3P2, FGFR3P4, FGFR3P6, FGFR4, FGFRL1, FGG, FGGY, FGL1, FGL2, FGR, FH, FHAD1, FHAD1-AS1, FHDC1, FHIP1A, FHIP1B, FHIP2A, FHIP2B, FHIT, FHL1, FHL1P1, FHL2, FHL3,
FHL5, FHOD1, FHOD3, FIBCD1, FIBP, FICD, FIG4, FIGN, FIGNL1, FIGNL2, FIGNL2-DT, FILIP1, FILIP1L, FILNC1, FIP1L1, FIRRE, FIRRM, FIS1, FITM1, FITM2, FIZ1, FJX1, FKBP10, FKBP11, FKBP14,
FKBP15, FKBP1A, FKBP1B, FKBP1C, FKBP2, FKBP3, FKBP4, FKBP5, FKBP7, FKBP8, FKBP9, FKBP9P1, FKBPL, FKRP, FKTN, FKTN-AS1, FLACC1, FLAD1, FLCN, FLG, FLG-AS1, FLI1, FLII, FLJ12825, FLJ13224,
FLJ16779, FLJ20712, FLJ30679, FLJ33534, FLJ38576, FLJ40288, FLJ42393, FLJ46284, FLNA, FLNB, FLNB-AS1, FLNC, FLNC-AS1, FLOT1, FLOT2, FLRT1, FLRT2, FLRT2-AS1, FLRT3, FLT1, FLT1P1, FLT3, FLT3LG, FLT4, FLVCR1,
FLVCR1-DT, FLVCR2, FLYWCH1, FLYWCH2, FMC1, FMC1-LUC7L2, FMN1, FMN2, FMNL1, FMNL1-AS1, FMNL2, FMNL3, FMO1, FMO11P, FMO2, FMO4, FMO5, FMO6P, FMO7P, FMO9P, FMOD, FMR1, FMR1-AS1, FN1, FN3KRP,
FNBP1, FNBP1L, FNBP4, FNDC1, FNDC1-AS1, FNDC1-IT1, FNDC10, FNDC11, FNDC3A, FNDC3B, FNDC4, FNDC5, FNDC7, FNDC9, FNIP1, FNIP2, FNTA, FNTB, FO393415.3, FO393419.2, FO704657.1, FOCAD, FOCAD-AS1, FOLH1, FOLR1,
FOLR1-AS1, FOLR2, FOLR3, FOLR3P1, FOS, FOSB, FOSL1, FOSL2, FOSL2-AS1, FOXA1, FOXA2, FOXA3, FOXB1, FOXB2, FOXC1, FOXD1, FOXD2, FOXD2-AS1, FOXD3, FOXD3-AS1, FOXD4, FOXE1, FOXF1, FOXF2, FOXF2-DT,
FOXG1, FOXH1, FOXI1, FOXI3, FOXJ1, FOXJ2, FOXJ3, FOXK1, FOXK2, FOXL1, FOXL2, FOXL2NB, FOXM1, FOXN1, FOXN2, FOXN3, FOXN3-AS1, FOXN3-AS2, FOXN3P1, FOXN4, FOXO1, FOXO3, FOXO4, FOXP1, FOXP2,
FOXP3, FOXP4, FOXP4-AS1, FOXQ1, FOXR1, FOXRED1, FOXRED2, FOXS1, FP325330.2, FP325332.1, FP565171.1, FPGS, FPGT, FPGT-TNNI3K, FPR1, FPR2, FPR3, FRA10AC1, FRAS1, FRAT1, FRAT2, FREM1, FREM3, FREY1, FRG1,
FRG1-DT, FRG1BP, FRG1CP, FRG1FP, FRG1HP, FRG1JP, FRG2IP, FRG2MP, FRK, FRMD1, FRMD3, FRMD3-AS1, FRMD4A, FRMD4B, FRMD5, FRMD6, FRMD6-AS1, FRMD8, FRMPD1, FRMPD2, FRMPD4, FRRS1, FRRS1L, FRS2, FRS3,
FRY, FRYL, FRZB, FSAF1, FSBP, FSCN1, FSCN2, FSCN3, FSD1, FSD1L, FSD2, FSIP1, FSIP2, FST, FSTL1, FSTL3, FSTL5, FTCD, FTCDNL1, FTH1, FTL, FTLP10, FTLP16, FTLP18, FTLP20,
FTLP9, FTMT, FTO, FTSJ1, FTSJ3, FTX, FUBP1, FUBP3, FUCA1, FUCA2, FUNDC1, FUNDC2, FUOM, FURIN, FUS, FUT1, FUT3, FUT4, FUT5, FUT6, FUT7, FUT8, FUT9, FUZ, FXN,
FXNP2, FXR1, FXR2, FXYD1, FXYD2, FXYD3, FXYD4, FXYD5, FXYD6, FXYD6-AS1, FXYD7, FYB1, FYCO1, FYN, FYRD1, FYTTD1, FZD1, FZD2, FZD3, FZD4, FZD4-DT, FZD5, FZD6, FZD7, FZD8,
FZD9, FZR1, G0S2, G2E3, G2E3-AS1, G3BP1, G3BP1P1, G3BP2, G6PC2, G6PC3, G6PD, GAA, GAB1, GAB2, GAB3, GAB4, GABARAP, GABARAPL1, GABARAPL2, GABARAPL3, GABBR1, GABBR2, GABPA, GABPB1, GABPB2,
GABRA1, GABRA2, GABRA3, GABRA4, GABRA5, GABRA6, GABRB2, GABRB3, GABRE, GABRG1, GABRG2, GABRG3, GABRP, GABRR1, GABRR2, GACAT2, GACAT3, GAD1, GAD2, GADD45A, GADD45B, GADD45G, GADD45GIP1, GADL1, GAGE10,
GAGE13, GAK, GAL, GAL3ST1, GAL3ST2, GAL3ST4, GALC, GALE, GALK1, GALK2, GALM, GALNS, GALNT1, GALNT10, GALNT11, GALNT12, GALNT13, GALNT14, GALNT15, GALNT16, GALNT17, GALNT18, GALNT18-AS1, GALNT2, GALNT3,
GALNT4, GALNT5, GALNT6, GALNT7, GALNT7-DT, GALNT8, GALNT9, GALNTL5, GALNTL6, GALR1, GALR2, GALR3, GALT, GAMT, GAN, GANAB, GANC, GAP43, GAPDH, GAPDHP16, GAPDHP34, GAPDHP36, GAPDHP46, GAPDHP47, GAPDHP49,
GAPDHP50, GAPDHP51, GAPDHP52, GAPDHP54, GAPDHP58, GAPDHP74, GAPDHS, GAPLINC, GAPT, GAPVD1, GAR1, GAR1-DT, GAREM1, GAREM2, GARIN1A, GARIN1B, GARIN2, GARIN3, GARIN3P1, GARIN4, GARIN5A, GARNL3, GARRE1, GARS1, GART,
GAS1, GAS1RR, GAS2, GAS2L1, GAS2L1P2, GAS2L2, GAS2L3, GAS5, GAS6, GAS6-DT, GAS7, GASK1A, GASK1B, GASK1B-AS1, GATA1, GATA2, GATA3, GATA3-AS1, GATA4, GATA5, GATA6, GATA6-AS1, GATAD1, GATAD2A, GATAD2B,
GATB, GATC, GATD1, GATD1-DT, GATM, GBA1, GBA1LP, GBA2, GBA3, GBE1, GBF1, GBGT1, GBP1, GBP1P1, GBP2, GBP3, GBP4, GBP5, GBP6, GBP7, GBX1, GBX2, GC, GCA, GCAT,
GCATP1, GCAWKR, GCC1, GCC2, GCC2-AS1, GCDH, GCFC2, GCG, GCGR, GCH1, GCHFR, GCK, GCKR, GCLC, GCLM, GCM1, GCM2, GCN1, GCNA, GCNT1, GCNT1P3, GCNT2, GCNT2P1, GCNT3, GCSAM,
GCSAML, GCSH, GCSHP6, GCSIR, GDA, GDAP1, GDAP1L1, GDAP2, GDE1, GDF10, GDF11, GDF15, GDF2, GDF3, GDF5, GDF6, GDF7, GDF9, GDI2, GDNF, GDPD1, GDPD2, GDPD3, GDPD4, GDPD5,
GDPGP1, GEM, GEMIN2, GEMIN4, GEMIN5, GEMIN6, GEMIN7, GEMIN8, GEN1, GET1, GET1P1, GET3, GET4, GFAP, GFER, GFI1, GFI1B, GFM1, GFM2, GFOD1, GFOD2, GFOD3P, GFPT1, GFPT2, GFRA1,
GFRA3, GFRA4, GFRAL, GFUS, GFY, GGA1, GGA2, GGA3, GGACT, GGCT, GGCTP1, GGCX, GGH, GGN, GGNBP2, GGPS1, GGT1, GGT5, GGT6, GGT7, GGTA1, GH1, GH2, GHDC, GHET1,
GHITM, GHR, GHRH, GHRHR, GHRL, GHRLOS, GID4, GID8, GIGYF1, GIGYF2, GIHCG, GIMAP1, GIMAP1-GIMAP5, GIMAP2, GIMAP3P, GIMAP4, GIMAP5, GIMAP6, GIMAP7, GIMAP8, GIMD1, GIN1, GINM1, GINS1, GINS2,
GINS3, GINS4, GIP, GIPC1, GIPC2, GIPC3, GIPR, GIRGL, GIT1, GIT2, GJA1, GJA10, GJA3, GJA5, GJA8, GJA9, GJB1, GJB2, GJB3, GJB6, GJB7, GJC1, GJC3, GJD2, GJD2-DT,
GJD3, GJD4, GJE1, GK, GK2, GK5, GKAP1, GLA, GLB1, GLB1L, GLB1L2, GLB1L3, GLCCI1, GLCE, GLDC, GLE1, GLG1, GLI1, GLI2, GLI3, GLI4, GLIDR, GLIPR1, GLIPR1L1, GLIPR1L2,
GLIPR2, GLIS1, GLIS2, GLIS2-AS1, GLIS3, GLMN, GLMP, GLO1, GLOD4, GLOD5, GLP1R, GLP2R, GLRA1, GLRA2, GLRA3, GLRB, GLRX, GLRX2, GLRX3, GLRX3P1, GLRX5, GLRX5P3, GLS, GLS2, GLT1D1,
GLT6D1, GLT8D1, GLT8D2, GLTC1, GLTP, GLTPD2, GLUD1, GLUD1P2, GLUD1P3, GLUD2, GLUL, GLULP4, GLYAT, GLYATL1, GLYATL1-AS1, GLYATL1P2, GLYATL2, GLYATL3, GLYCTK, GLYR1, GM2A, GMCL1, GMCL2, GMDS, GMDS-DT,
GMEB1, GMEB2, GMFB, GMFG, GMIP, GML, GMNC, GMNN, GMPPA, GMPPB, GMPR, GMPR2, GMPS, GNA11, GNA12, GNA13, GNA14, GNA14-AS1, GNA15, GNA15-DT, GNAI1, GNAI2, GNAI3, GNAL, GNAO1,
GNAO1-DT, GNAQ, GNAS, GNAT1, GNAT2, GNAT3, GNAZ, GNB1, GNB1-DT, GNB1L, GNB2, GNB3, GNB4, GNB5, GNE, GNG10, GNG12, GNG12-AS1, GNG13, GNG2, GNG3, GNG4, GNG5, GNG7, GNGT1,
GNGT2, GNL1, GNL2, GNL3, GNL3L, GNLY, GNMT, GNPAT, GNPDA1, GNPDA2, GNPNAT1, GNPTAB, GNPTG, GNRH2, GNRHR, GNRHR2, GNRHR2P1, GNS, GOLGA1, GOLGA2, GOLGA2P11, GOLGA2P5, GOLGA3, GOLGA4, GOLGA4-AS1,
GOLGA5, GOLGA6A, GOLGA6L2, GOLGA7, GOLGA7B, GOLGA7B-DT, GOLGA8A, GOLGA8B, GOLGA8M, GOLGA8N, GOLGB1, GOLIM4, GOLM1, GOLM2, GOLPH3, GOLPH3L, GOLT1A, GOLT1B, GON4L, GON7, GOPC, GORAB, GORAB-AS1, GORASP1, GORASP2,
GOSR1, GOSR2, GOT1, GOT1-DT, GOT1L1, GOT2, GOT2P5, GOT2P6, GP1BA, GP1BB, GP2, GP5, GP6, GP9, GPA33, GPAA1, GPALPP1, GPAM, GPANK1, GPAT3, GPAT4, GPATCH11, GPATCH2, GPATCH2L, GPATCH3,
GPATCH4, GPATCH8, GPBAR1, GPBP1, GPBP1L1, GPC1, GPC1-AS1, GPC2, GPC3, GPC4, GPC5, GPC6, GPC6-AS1, GPCPD1, GPD1, GPD1L, GPD2, GPER1, GPHB5, GPHN, GPHRA, GPHRB, GPI, GPIHBP1, GPKOW,
GPLD1, GPM6A, GPM6B, GPN1, GPN2, GPN2-AS1, GPN3, GPNMB, GPR101, GPR107, GPR108, GPR12, GPR132, GPR135, GPR137, GPR137B, GPR137C, GPR139, GPR141, GPR141BP, GPR142, GPR143, GPR146, GPR148, GPR15,
GPR150, GPR151, GPR155, GPR156, GPR157, GPR158, GPR158-AS1, GPR160, GPR161, GPR162, GPR17, GPR171, GPR174, GPR176, GPR176-DT, GPR179, GPR18, GPR180, GPR183, GPR19, GPR199P, GPR20, GPR21, GPR22, GPR27,
GPR3, GPR31, GPR33, GPR34, GPR35, GPR37, GPR37L1, GPR39, GPR4, GPR42, GPR52, GPR55, GPR6, GPR61, GPR62, GPR63, GPR65, GPR68, GPR75, GPR75-ASB3, GPR78, GPR79P, GPR82, GPR83, GPR84,
GPR85, GPR87, GPR88, GPR89P, GPRACR, GPRASP1, GPRASP3, GPRC5A, GPRC5B, GPRC5C, GPRC5D, GPRC5D-AS1, GPRC6A, GPRIN1, GPRIN2, GPRIN3, GPS1, GPS2, GPS2P1, GPSM1, GPSM2, GPSM3, GPT, GPT2, GPX1,
GPX2, GPX3, GPX4, GPX5, GPX6, GPX7, GPX8, GRAMD1A, GRAMD1B, GRAMD1C, GRAMD2A, GRAMD2B, GRAMD4, GRAMD4P8, GRAP2, GRASLND, GRB10, GRB14, GRB2, GRB7, GREB1, GREB1L, GREB1L-AS1, GREB1L-DT, GREM1,
GREM1-AS1, GREM2, GREP1, GRHL1, GRHL2, GRHL3, GRHPR, GRIA1, GRIA2, GRIA3, GRIA4, GRID1-AS1, GRID2, GRID2IP, GRIFIN, GRIK1-AS3, GRIK2, GRIK3, GRIK4, GRIK5, GRIN1, GRIN2A, GRIN2B, GRIN2C, GRIN2D,
GRIN3A, GRIN3B, GRINA, GRIP1, GRIP2, GRIPAP1, GRK1, GRK2, GRK3, GRK3-AS1, GRK4, GRK5, GRK5-AS1, GRK6, GRK7, GRM1, GRM2, GRM4, GRM5, GRM5-AS1, GRM7, GRM7-AS1, GRM7-AS3, GRM8, GRM8-AS1,
GRN, GRP, GRPEL1, GRPEL2, GRPR, GRSF1, GRWD1, GRXCR1, GRXCR2, GS1-204I12.4, GS1-24F4.2, GSAP, GSC, GSDMA, GSDMB, GSDMC, GSDMD, GSDME, GSE1, GSEC, GSG1, GSG1L, GSK3A, GSK3B, GSK3B-DT,
GSKIP, GSN, GSN-AS1, GSPT1, GSPT2, GSR, GSS, GSTA1, GSTA2, GSTA3, GSTA4, GSTA5, GSTA6P, GSTA9P, GSTCD, GSTK1, GSTM1, GSTM2, GSTM3, GSTM3P1, GSTM4, GSTM5, GSTO1, GSTO2, GSTP1,
GSTT4, GSTZ1, GSX1, GSX2, GTF2A1, GTF2A1-AS1, GTF2A1L, GTF2A2, GTF2B, GTF2E1, GTF2E2, GTF2F1, GTF2F2, GTF2F2P2, GTF2H1, GTF2H2C, GTF2H3, GTF2H4, GTF2H5, GTF2I, GTF2I-AS1, GTF2IP11, GTF2IP12, GTF2IP15, GTF2IP22,
GTF2IP4, GTF2IP5, GTF2IRD1, GTF2IRD1P1, GTF2IRD2B, GTF3A, GTF3C1, GTF3C2, GTF3C2-AS1, GTF3C2-AS2, GTF3C3, GTF3C4, GTF3C5, GTF3C6, GTF3C6P3, GTPBP1, GTPBP2, GTPBP3, GTPBP4, GTPBP6, GTPBP8, GTSCR1, GTSE1, GTSE1-DT, GTSF1,
GTSF1L, GUCA1A, GUCA1B, GUCA1C, GUCD1, GUCY1A1, GUCY1A2, GUCY1B1, GUCY1B2, GUCY2D, GUCY2F, GUCY2GP, GUF1, GUK1, GULP1, GUSB, GUSBP1, GUSBP11, GUSBP2, GUSBP5, GVINP1, GVINP2, GVQW3, GXYLT1, GXYLT1P5,
GXYLT2, GYG1, GYG2, GYPA, GYPC, GYPE, GYS1, GYS2, GZF1, GZMA, GZMB, GZMM, GZMOP, H1-0, H1-10, H1-2, H1-3, H1-4, H1-5, H1-6, H1-8, H1-9P, H2AC1, H2AC10P, H2AC11,
H2AC12, H2AC13, H2AC14, H2AC15, H2AC16, H2AC17, H2AC20, H2AC21, H2AC25, H2AC2P, H2AC4, H2AC6, H2AC7, H2AC8, H2AC9P, H2ACP1, H2AJ, H2AL3, H2AX, H2AZ1, H2AZ2, H2AZ2-DT, H2AZP5, H2AZP7, H2BC10,
H2BC11, H2BC12, H2BC13, H2BC14, H2BC15, H2BC16P, H2BC17, H2BC18, H2BC20P, H2BC21, H2BC26, H2BC27P, H2BC2P, H2BC3, H2BC4, H2BC5, H2BC6, H2BC7, H2BC8, H2BC9, H2BP3, H3-3A, H3-3B, H3-5, H3C1,
H3C10, H3C11, H3C12, H3C13, H3C4, H3C5P, H3C6, H3C7, H3C8, H3C9P, H3P1, H3P11, H3P15, H3P19, H3P29, H3P3, H3P32, H3P33, H3P41, H3P42, H3P46, H3P7, H3P9, H4C1, H4C11,
H4C12, H4C13, H4C16, H4C2, H4C3, H4C4, H4C5, H4C6, H4C8, H4C9, H4P1, H6PD, HAAO, HABP2, HABP4, HACD1, HACD2, HACD3, HACD4, HACE1, HACL1, HACL2, HADH, HADHA, HADHAP1,
HADHB, HADHBP1, HAGH, HAGHL, HAGLR, HAL, HAMP, HAND2, HAND2-AS1, HAO2, HAP1, HAPLN1, HAPLN2, HAPLN3, HAPLN4, HAPSTR1, HAR1B, HARBI1, HARS1, HARS2, HAS2, HAS2-AS1, HAS3, HASPIN, HAT1,
HAUS1, HAUS2, HAUS3, HAUS4, HAUS5, HAUS5-DT, HAUS6, HAUS7, HAUS8, HAVCR1, HAVCR1P1, HAVCR2, HAX1, HBA1, HBD, HBE1, HBEGF, HBG2, HBP1, HBQ1, HBS1L, HBZ, HBZP1, HCAR1, HCAR2,
HCAR3, HCCAT5, HCCS, HCCS-DT, HCFC1, HCFC1-AS1, HCFC1R1, HCFC2, HCFC2P1, HCG11, HCG15, HCG18, HCG20, HCG22, HCG25, HCG27, HCG9, HCK, HCLS1, HCN2, HCN3, HCP5, HCP5B, HCRT, HCRTR1,
HCRTR2, HCST, HDAC1, HDAC10, HDAC11, HDAC11-AS1, HDAC1P2, HDAC2, HDAC3, HDAC4, HDAC4-AS1, HDAC5, HDAC6, HDAC7, HDAC8, HDAC9, HDC, HDDC2, HDDC3, HDGF, HDGFL2, HDGFL3, HDHD2, HDHD3, HDHD5,
HDHD5-AS1, HDIP1, HDLBP, HDX, HEATR1, HEATR3, HEATR4, HEATR5A, HEATR5A-DT, HEATR5B, HEATR6, HEBP1, HEBP2, HECA, HECTD1, HECTD2, HECTD3, HECTD4, HECW1, HECW1-IT1, HECW2, HECW2-AS1, HEG1, HEIH, HELB,
HELLS, HELQ, HELT, HELZ, HELZ2, HEMGN, HEMK1, HENMT1, HEPACAM, HEPACAM2, HEPH, HEPHL1, HEPN1, HERC1, HERC2, HERC2P2, HERC2P9, HERC3, HERC4, HERC5, HERC6, HERPUD1, HERPUD2, HERPUD2-AS1, HES1,
HES2, HES4, HES6, HES7, HESX1, HEXA, HEXA-AS1, HEXB, HEXD, HEXIM1, HEXIM2, HEXIM2-AS2, HEY1, HEY2, HEY2-AS1, HEYL, HFE, HFM1, HGD, HGF, HGFAC, HGH1, HGS, HGSNAT, HHAT,
HHATL, HHATL-AS1, HHEX, HHIP, HHIP-AS1, HHIPL1, HHIPL2, HHLA2, HIBADH, HIBCH, HIC1, HIC2, HID1, HID1-AS1, HIF1A, HIF1A-AS3, HIF1AN, HIF3A, HIGD1A, HIGD1AP6, HIGD1B, HIGD1C, HIGD2A, HIGD2B, HIKESHI,
HILPDA, HILPDA-AS1, HINFP, HINT1, HINT2, HINT3, HIP1, HIP1R, HIPK1, HIPK1-AS1, HIPK2, HIPK3, HIRA, HIRAP1, HIRIP3, HISLA, HIST1H3B, HIST1H3C, HIST2H2AA3, HIST2H2BB, HIVEP1, HIVEP2, HIVEP3, HJURP, HJV,
HK1, HK2, HK2-DT, HK3, HLA-A, HLA-B, HLA-C, HLA-DMA, HLA-DMB, HLA-DOA, HLA-DOB, HLA-DPA1, HLA-DPB1, HLA-DPB2, HLA-DQA1, HLA-DQB1, HLA-DQB1-AS1, HLA-DQB2, HLA-DRA, HLA-DRB1, HLA-DRB5, HLA-DRB6, HLA-E, HLA-F, HLA-F-AS1,
HLA-G, HLA-H, HLA-J, HLA-K, HLA-L, HLA-V, HLA-Z, HLCS, HLCS-AS1, HLF, HLTF, HLTF-AS1, HLX, HM13, HM13-AS1, HM13-IT1, HMBOX1, HMBS, HMCES, HMCN1, HMCN2, HMG20A, HMG20B, HMGA1, HMGA2,
HMGA2-AS1, HMGB1, HMGB1P30, HMGB1P34, HMGB1P35, HMGB1P43, HMGB1P44, HMGB1P5, HMGB1P7, HMGB2, HMGB3, HMGB3P18, HMGB3P22, HMGB3P27, HMGB3P29, HMGB3P4, HMGB3P6, HMGB4, HMGCL, HMGCLL1, HMGCR, HMGCS1, HMGN1, HMGN1P10, HMGN1P12,
HMGN1P14, HMGN1P15, HMGN1P16, HMGN1P17, HMGN1P23, HMGN1P32, HMGN1P5, HMGN2, HMGN3, HMGN3-AS1, HMGN4, HMGN5, HMGXB3, HMGXB4, HMHB1, HMMR, HMOX1, HMOX2, HMSD, HMX1, HMX2, HMX3, HNF1A, HNF1A-AS1, HNF1B,
HNF4A, HNF4A-AS1, HNF4G, HNMT, HNRNPA0, HNRNPA1, HNRNPA1P17, HNRNPA1P21, HNRNPA1P23, HNRNPA1P27, HNRNPA1P33, HNRNPA1P49, HNRNPA1P57, HNRNPA1P70, HNRNPA2B1, HNRNPA3, HNRNPA3P10, HNRNPA3P12, HNRNPA3P16, HNRNPA3P17, HNRNPA3P7, HNRNPA3P8, HNRNPA3P9, HNRNPAB, HNRNPC,
HNRNPCL1, HNRNPCP3, HNRNPCP7, HNRNPCP9, HNRNPD, HNRNPDL, HNRNPF, HNRNPH1, HNRNPH1P1, HNRNPH2, HNRNPH3, HNRNPK, HNRNPKP1, HNRNPKP2, HNRNPL, HNRNPLL, HNRNPM, HNRNPR, HNRNPRP2, HNRNPU, HNRNPUL1, HNRNPUL2, HNRNPUL2-BSCL2, HOATZ, HOGA1,
HOMER1, HOMER2, HOMER3, HOMEZ, HOOK1, HOOK2, HOOK3, HOPX, HORMAD1, HORMAD1P1, HORMAD2, HORMAD2-AS1, HOTAIR, HOTAIRM1, HOXA-AS3, HOXA1, HOXA10, HOXA10-AS, HOXA10-HOXA9, HOXA11, HOXA11-AS, HOXA13, HOXA2, HOXA3, HOXA4,
HOXA5, HOXA6, HOXA7, HOXA9, HOXB-AS1, HOXB-AS3, HOXB-AS4, HOXB1, HOXB13, HOXB2, HOXB3, HOXB4, HOXB5, HOXB6, HOXB7, HOXB8, HOXB9, HOXC-AS1, HOXC-AS2, HOXC10, HOXC12, HOXC13, HOXC4, HOXC5, HOXC6,
HOXC8, HOXC9, HOXD1, HOXD10, HOXD11, HOXD12, HOXD3, HOXD8, HP, HP1BP3, HPAT5, HPCA, HPCAL1, HPCAL4, HPD, HPDL, HPF1, HPGD, HPGDS, HPN, HPN-AS1, HPR, HPRT1, HPS1, HPS3,
HPS4, HPS5, HPS6, HPSE, HPSE2, HPX, HR, HRAS, HRC, HRCT1, HRG, HRGP1, HRGP2, HRH1, HRH2, HRH3, HRH4, HRK, HRNR, HROB, HS1BP3, HS1BP3-IT1, HS2ST1, HS3ST1, HS3ST2,
HS3ST3A1, HS3ST3B1, HS3ST4, HS3ST5, HS3ST6, HS6ST1, HS6ST2, HS6ST2-AS1, HS6ST3, hsa-mir-423, HSBP1, HSBP1L1, HSCB, HSD11B1, HSD11B1-AS1, HSD11B1L, HSD11B2, HSD17B1, HSD17B1-AS1, HSD17B10, HSD17B11, HSD17B12, HSD17B13, HSD17B14, HSD17B1P1,
HSD17B2, HSD17B3, HSD17B3-AS1, HSD17B4, HSD17B6, HSD17B7, HSD17B7P2, HSD17B8, HSD3B1, HSD3B7, HSD3BP2, HSD52, HSDL1, HSDL2, HSF1, HSF2, HSF2BP, HSF4, HSFX3, HSH2D, HSP90AA1, HSP90AB1, HSP90AB2P, HSP90AB3P, HSP90B1,
HSP90B2P, HSP90B3P, HSPA12A, HSPA12A-AS1, HSPA12B, HSPA13, HSPA14, HSPA1A, HSPA1B, HSPA1L, HSPA2, HSPA2-AS1, HSPA4, HSPA4L, HSPA5, HSPA5-DT, HSPA5P1, HSPA6, HSPA8, HSPA8P13, HSPA8P15, HSPA8P4, HSPA8P6, HSPA8P8, HSPA9,
HSPB1, HSPB3, HSPB6, HSPB7, HSPB8, HSPB9, HSPBAP1, HSPBP1, HSPD1, HSPD1P8, HSPE1, HSPE1-MOB4, HSPE1P1, HSPG2, HSPH1, HTATIP2, HTATSF1, HTD2, HTR1A, HTR1B, HTR1E, HTR2A, HTR2A-AS1, HTR2B, HTR2C,
HTR3A, HTR3B, HTR3C, HTR3D, HTR3E, HTR3E-AS1, HTR4, HTR5A, HTR7, HTR7P1, HTRA1, HTRA2, HTRA4, HTT, HTT-AS, HUNK, HUPCOS, HUS1, HUS1B, HUWE1, HVCN1, HYAL2, HYAL3, HYCC1, HYCC2,
HYDIN, HYI, HYI-AS1, HYKK, HYLS1, HYMAI, HYOU1, HYPK, IAH1, IAPP, IARS1, IARS2, IBA57, IBA57-DT, IBSP, IBTK, ICA1, ICA1L, ICAM1, ICAM2, ICAM3, ICAM4, ICAM4-AS1, ICAM5, ICE1,
ICE2, ICE2P2, ICMT, ICMT-DT, ICOS, ID1, ID2, ID2-AS1, ID3, IDE, IDH1, IDH1-AS1, IDH2, IDH3A, IDH3B, IDH3G, IDI1, IDI2-AS1, IDNK, IDO1, IDO2, IDS, IDUA, IER2, IER3,
IER3IP1, IER5, IER5L, IFFO1, IFFO2, IFI16, IFI27, IFI27L1, IFI27L2, IFI30, IFI35, IFI44, IFI44L, IFI6, IFIH1, IFIT1, IFIT1B, IFIT2, IFIT3, IFIT5, IFITM1, IFITM10, IFITM2, IFITM3, IFITM4P,
IFITM5, IFITM9P, IFNA1, IFNA11P, IFNA13, IFNA14, IFNA2, IFNA20P, IFNA21, IFNA5, IFNA8, IFNAR1, IFNAR2, IFNAR2-IL10RB, IFNB1, IFNE, IFNG, IFNG-AS1, IFNGR1, IFNGR2, IFNL1, IFNL4, IFNLR1, IFNNP, IFNWP19,
IFNWP5, IFRD1, IFRD2, IFT122, IFT140, IFT172, IFT20, IFT22, IFT25, IFT27, IFT38, IFT43, IFT46, IFT52, IFT54, IFT56, IFT57, IFT70A, IFT70B, IFT74, IFT74-AS1, IFT80, IFT81, IFT88, IFTAP,
IGBP1, IGBP1C, IGDCC3, IGDCC4, IGF1, IGF1R, IGF2, IGF2BP1, IGF2BP2, IGF2BP2-AS1, IGF2BP3, IGF2R, IGFALS, IGFBP1, IGFBP2, IGFBP3, IGFBP4, IGFBP5, IGFBP6, IGFBP7, IGFBP7-AS1, IGFBPL1, IGFL1P2, IGFL2, IGFL3,
IGFL4, IGFLR1, IGFN1, IGHD, IGHD1-14, IGHD1-7, IGHD2-2, IGHD2-21, IGHD4-23, IGHD5-12, IGHD5-24, IGHD6-13, IGHD6-6, IGHM, IGHMBP2, IGHV1-14, IGHV1-17, IGHV1-18, IGHV1-2, IGHV1-24, IGHV1-3, IGHV1-58, IGHV1-67, IGHV1-69-2, IGHV1-69D,
IGHV1OR15-9, IGHV1OR21-1, IGHV2-26, IGHV2-5, IGHV2-70, IGHV2-70D, IGHV3-11, IGHV3-13, IGHV3-15, IGHV3-20, IGHV3-21, IGHV3-23, IGHV3-35, IGHV3-38, IGHV3-42, IGHV3-48, IGHV3-49, IGHV3-52, IGHV3-54, IGHV3-57, IGHV3-6, IGHV3-60, IGHV3-64, IGHV3-64D, IGHV3-65,
IGHV3-7, IGHV3-75, IGHV3-76, IGHV4-28, IGHV4-30-2, IGHV4-34, IGHV4-39, IGHV4-4, IGHV4-59, IGHV5-51, IGHV5-78, IGHV6-1, IGHV7-27, IGHV7-34-1, IGHV7-81, IGHV8-51-1, IGHVII-15-1, IGHVII-30-1, IGHVII-44-2, IGHVII-49-1, IGHVII-60-1, IGHVII-62-1, IGHVII-65-1, IGHVIII-13-1, IGHVIII-25-1,
IGHVIII-26-1, IGHVIII-38-1, IGHVIII-5-2, IGHVIII-82, IGKC, IGKJ1, IGKJ2, IGKJ3, IGKJ4, IGKJ5, IGKV1-13, IGKV1-5, IGKV1D-43, IGKV2-30, IGKV2D-19, IGKV2D-30, IGKV2D-40, IGKV3-11, IGKV3-20, IGKV3-7, IGKV3D-20, IGKV3D-7, IGKV3OR22-2, IGKV4-1, IGKV5-2,
IGKV6D-41, IGLC1, IGLC4, IGLC5, IGLC7, IGLCOR22-2, IGLJ4, IGLJ5, IGLJCOR18, IGLL1, IGLL5, IGLV1-36, IGLV1-40, IGLV1-44, IGLV1-47, IGLV1-50, IGLV1-51, IGLV11-55, IGLV2-11, IGLV2-23, IGLV2-28, IGLV2-33, IGLV2-8, IGLV3-19, IGLV3-21,
IGLV3-22, IGLV3-25, IGLV3-32, IGLV3-6, IGLV3-7, IGLV3-9, IGLV4-3, IGLV4-69, IGLV5-45, IGLV6-57, IGLV7-43, IGLV7-46, IGLV8-61, IGLV9-49, IGLVI-63, IGLVI-68, IGLVI-70, IGLVIV-53, IGLVIV-65, IGLVV-66, IGSF10, IGSF11, IGSF11-AS1, IGSF21, IGSF22,
IGSF23, IGSF3, IGSF5, IGSF6, IGSF8, IGSF9, IGSF9B, IHH, IHO1, IK, IKBIP, IKBKB, IKBKB-DT, IKBKE, IKBKE-AS1, IKBKG, IKZF1, IKZF2, IKZF3, IKZF4, IKZF5, IL10, IL10RA, IL10RB, IL11,
IL11RA, IL12A, IL12A-AS1, IL12B, IL12RB1, IL12RB2, IL13RA1, IL13RA2, IL15, IL15RA, IL16, IL17A, IL17B, IL17C, IL17D, IL17F, IL17RA, IL17RB, IL17RC, IL17RD, IL17RE, IL18, IL18BP, IL18R1, IL18RAP,
IL19, IL1A, IL1B, IL1R1, IL1R2, IL1RAP, IL1RN, IL2, IL20, IL20RA, IL20RB, IL21-AS1, IL21R, IL21R-AS1, IL22, IL22RA1, IL22RA2, IL23A, IL23R, IL24, IL26, IL27, IL27RA, IL2RA, IL2RB,
IL2RG, IL3, IL31RA, IL32, IL33, IL33R, IL34, IL36A, IL36R, IL36RN, IL37, IL38, IL3RA, IL4, IL40, IL4I1, IL4R, IL5, IL5RA, IL6, IL6-AS1, IL6R, IL6R-AS1, IL6RP1, IL6ST,
IL6ST-DT, IL7, IL7R, IL9R, IL9RP2, IL9RP5, ILDR2, ILF2, ILF2P1, ILF3, ILF3-DT, ILK, ILKAP, ILRUN, ILRUN-AS1, IMMP1L, IMMP1LP3, IMMP2L, IMMT, IMMTP1, IMP3, IMP3P1, IMP3P2, IMP4, IMPA1,
IMPA2, IMPACT, IMPDH1, IMPDH1P10, IMPDH2, IMPG1, IMPG2, INA, INAFM1, INAVA, INCA1, INCENP, INF2, ING1, ING2, ING2-DT, ING3, ING4, ING5, INGX, INHA, INHBA, INHBE, INIP, INKA1,
INKA2, INKA2-AS1, INMT, INMT-MINDY4, INO80, INO80B, INO80B-WBP1, INO80C, INO80D, INO80E, INPP1, INPP4A, INPP4B, INPP5A, INPP5B, INPP5D, INPP5F, INPP5J, INPP5K, INPPL1, INSC, INSIG1, INSIG1-DT, INSIG2, INSL3,
INSL4, INSL6, INSM1, INSM2, INSR, INSRR, INSYN1, INSYN2A, INSYN2B, INTS1, INTS10, INTS11, INTS12, INTS13, INTS14, INTS15, INTS2, INTS3, INTS4, INTS5, INTS6, INTS6-AS1, INTS6L, INTS6L-AS1, INTS7,
INTS8, INTS9, INTU, INVS, IP6K1, IP6K2, IP6K3, IPCEF1, IPMK, IPO11, IPO13, IPO4, IPO5, IPO7, IPO8, IPO9, IPO9-AS1, IPPK, IQANK1, IQCB1, IQCC, IQCE, IQCF1, IQCF2, IQCF3,
IQCF4P, IQCF5, IQCH, IQCH-AS1, IQCJ, IQCJ-SCHIP1, IQCK, IQCK-AS1, IQCN, IQGAP1, IQGAP2, IQGAP2-AS1, IQGAP3, IQSEC1, IQSEC2, IQSEC3, IQSEC3P3, IQUB, IRAG1, IRAG1-AS1, IRAG2, IRAK1, IRAK1BP1, IRAK2, IRAK3,
IRAK4, IREB2, IRF1, IRF2, IRF2-DT, IRF2BP1, IRF2BP2, IRF2BPL, IRF3, IRF4, IRF5, IRF6, IRF7, IRF8, IRF9, IRGC, IRGM, IRGQ, IRS1, IRS2, IRX3, IRX4, IRX5, IRX6, ISCA1,
ISCA2, ISCU, ISCUP1, ISG15, ISG20, ISG20L2, ISL1, ISL1-DT, ISL2, ISLR, ISLR2, ISM1, ISM2, ISOC1, ISOC2, IST1, ISX, ISY1, ISY1-RAB43, ISYNA1, ITCH, ITFG1, ITFG2, ITFG2-AS1, ITGA1,
ITGA10, ITGA11, ITGA2, ITGA2-AS1, ITGA2B, ITGA3, ITGA4, ITGA5, ITGA6, ITGA7, ITGA8, ITGA9, ITGA9-AS1, ITGAD, ITGAE, ITGAL, ITGAM, ITGAV, ITGAX, ITGB1, ITGB1-DT, ITGB1BP1, ITGB1BP2, ITGB2, ITGB2-AS1
